Gene list: corticosteroid receptor signaling pathway
Species: Homo sapiens
Database: Harmonizome dataset GO Biological Process Annotations
Description: Any series of molecular signals generated as a consequence of a corticosteroid binding to its receptor. (Gene Ontology, GO_0031958)
Link: http://amigo.geneontology.org/amigo/term/GO:0031958
Set type: biological process
Association: gene-biological process associations from curated gene annotations
Measurement: association by literature curation

Genes (8):
- ARID1A (AT-rich interaction domain 1A)
- CALR (calreticulin)
- GPER1 (G protein-coupled estrogen receptor 1)
- JAK2 (Janus kinase 2)
- NCOA6 (nuclear receptor coactivator 6)
- NEDD4 (NEDD4 E3 ubiquitin protein ligase)
- NR3C1 (nuclear receptor subfamily 3 group C member 1)
- YWHAH (tyrosine 3-monooxygenase/tryptophan 5-monooxygenase activation protein eta)
